Organism: Mus musculus
Source: Alliance of Genome Resources curated wild-type expression
Aspect: anatomical structure

Genes expressed here (17):
- Zfp467 (zinc finger protein 467): (TS23, RNA in situ)
- Pou3f1 (POU domain, class 3, transcription factor 1): (TS23, RNA in situ)
- Otp (orthopedia homeobox): (TS23, RNA in situ)
- Lmo1 (LIM domain only 1): (TS23, RNA in situ)
- Cic (capicua transcriptional repressor): (TS23, RNA in situ)
- Eif4h (eukaryotic translation initiation factor 4H): (TS23, RNA in situ)
- Brd2 (bromodomain containing 2): (TS23, RNA in situ)
- Lims2 (LIM and senescent cell antigen like domains 2): (TS23, RNA in situ)
- Tomm6 (translocase of outer mitochondrial membrane 6): (TS23, RNA in situ)
- Mpnd (MPN domain containing): (TS23, RNA in situ)
- Hmgb2 (high mobility group box 2): (TS23, RNA in situ)
- 4930555K19Rik (RIKEN cDNA 4930555K19 gene): (TS23, RNA in situ)
- Zfp90 (zinc finger protein 90): (TS23, RNA in situ)
- Ldb3 (LIM domain binding 3): (TS23, RNA in situ)
- Ring1 (ring finger protein 1): (TS23, RNA in situ)
- Pknox1 (Pbx/knotted 1 homeobox): (TS23, RNA in situ)
- Zcchc14 (zinc finger, CCHC domain containing 14): (TS23, RNA in situ)

Structure: serosa of bladder fundus
The serosa of bladder fundus (TS:22-TS:28). The outermost layer of the bladder is subdivided into serosa of bladder (TS:22-TS:28) and adventitia of bladder (TS:22-TS:28). Most of the bladder is covered by serosa, a serous-fluid-secreting outer epithelial surface of the bladder in contact with the coelomic cavity. The fundus (or dome) is surrounded by serosa, the rest of the bladder, in contact with the adjacent connective tissue, is covered by adventitia. The adventitia refers to the outer part of the bladder that is not exposed to the peritoneal cavity but is a connective tissue layer that binds it to the adventitia of adjacent organs. The proportion of the bladder covered by serosa and adventitia is stage dependant, with adventitia covering more of the bladder early in development, and the majority covered by serosa later in development.
Identifier: EMAPA:28667
Parent terms: part of serosa of bladder; part of bladder fundus
